microRNA set: DISP1
Species: Homo sapiens
Database: miEAA, miRTarBase mature

microRNAs (2):
- hsa-miR-124-3p
- hsa-miR-335-5p
